UFM1 (Homo sapiens): relations recorded in curated interaction databases

UFM1 interacts with ACTR2 (BioGRID) [PMID 22863883]; AHCYL1 (BioGRID) [PMID 22939629]; ARHGDIA (IntAct/BioGRID) [PMID 21900206]; ARHGDIB (IntAct/BioGRID) [PMID 21900206]; ARPC3 (IntAct/BioGRID) [PMID 27173435]; BCAT2 (BioGRID) [PMID 26344197]; BLVRB (BioGRID) [PMID 26344197]; BRD4 (BioGRID) [PMID 32416067]; CAPG (BioGRID) [PMID 26344197]; CDK5RAP3 (IntAct/BioGRID) [PMID 17353931, 37595036]; CFL1 (BioGRID) [PMID 26344197]; CNPY3 (BioGRID) [PMID 36966971]; CRIP1 (BioGRID) [PMID 26344197]; CSRP1 (BioGRID) [PMID 26344197]; DDRGK1 (IntAct/BioGRID) [PMID 32807901, 37595036]; DIABLO (IntAct/BioGRID) [PMID 21900206]; DLD (IntAct/BioGRID) [PMID 29128334]; EFL1 (BioGRID) [PMID 22863883]; ELAVL1 (BioGRID) [PMID 19322201]; ESD (BioGRID) [PMID 26344197]; G6PD (BioGRID) [PMID 26344197]; GOT1 (BioGRID) [PMID 26344197]; GRHPR (BioGRID) [PMID 26344197]; GSK3B (IntAct/BioGRID) [PMID 21900206]; HDLBP (BioGRID) [PMID 36244648].
UFM1 interacts with HIBCH (BioGRID) [PMID 26344197]; HMGCS1 (BioGRID) [PMID 26344197]; HNF4A (BIND) [PMID 14988562]; HSPA1A (BioGRID) [PMID 32687490]; HSPA1B (BioGRID) [PMID 32687490]; HSPA7 (BioGRID) [PMID 32687490]; HSPE1 (BioGRID) [PMID 26344197]; INCA1 (IntAct/BioGRID) [PMID 32296183]; JUN (IntAct) [PMID 25609649]; KCTD21 (IntAct/BioGRID) [PMID 32296183]; KIFBP (BioGRID) [PMID 22863883]; LPP (BioGRID) [PMID 22863883]; MDH2 (BioGRID) [PMID 26344197]; MIF (BioGRID) [PMID 26344197]; MRPL12 (BioGRID) [PMID 22939629]; MSI2 (BioGRID) [PMID 26344197]; MTAP (BioGRID) [PMID 26344197]; NDRG1 (BioGRID) [PMID 26344197]; NPLOC4 (BioGRID) [PMID 22863883]; OSGEP (BioGRID) [PMID 22863883]; PAICS (BioGRID) [PMID 26344197]; PANK4 (BioGRID) [PMID 22863883]; PCARE (IntAct/BioGRID) [PMID 27173435]; PITRM1 (IntAct/BioGRID) [PMID 27173435]; PKM (BioGRID) [PMID 26344197].
UFM1 interacts with PPA2 (BioGRID) [PMID 26344197]; PRKAB1 (IntAct) [PMID 17353931]; PSAT1 (BioGRID) [PMID 26344197]; PSMB1 (BioGRID) [PMID 22939629]; PSMC6 (BioGRID) [PMID 22939629]; PSPC1 (BioGRID) [PMID 35271311]; RAD23B (BioGRID) [PMID 22939629]; RANGAP1 (BioGRID) [PMID 22863883]; RBBP6 (BioGRID) [PMID 26344197]; RC3H2 (BioGRID) [PMID 30209976]; RCN1 (BioGRID) [PMID 22939629]; RFK (BioGRID) [PMID 26344197]; RPL11 (BioGRID) [PMID 35271311]; RPL19 (BioGRID) [PMID 35271311]; RPL5 (BioGRID) [PMID 35271311]; RPS16 (BioGRID) [PMID 35271311]; RPS27A (BioGRID) [PMID 22939629]; RPS6KA6 (IntAct/BioGRID) [PMID 21900206]; S100A6 (IntAct/BioGRID) [PMID 28514442, 33961781]; SAR1B (BioGRID) [PMID 35271311]; SAYSD1 (BioGRID) [PMID 36848233]; SOD1 (BioGRID) [PMID 26344197]; SPR (BioGRID) [PMID 26344197]; SRP9 (BioGRID) [PMID 35271311]; TAF1 (BIND) [PMID 12808131].
UFM1 interacts with TAGLN3 (BioGRID) [PMID 26344197]; TIAL1 (BioGRID) [PMID 22939629]; TKT (BioGRID) [PMID 22939629, 26344197]; TP53 (BioGRID) [PMID 32807901]; TP53RK (BioGRID) [PMID 22863883]; TPT1 (BioGRID) [PMID 28846114, 35271311]; TRAP1 (BioGRID) [PMID 26344197]; TRIP6 (BioGRID) [PMID 22939629]; TSC22D2 (BioGRID) [PMID 27337956]; TTC1 (BioGRID) [PMID 22939629]; TTLL12 (BioGRID) [PMID 22939629]; UBA5 (IntAct/BioGRID) [PMID 15071506, 20562859, 21304510, 24966333, 26496610, 26872069 and 3 more]; UBA52 (BioGRID) [PMID 22939629]; UBB (BioGRID) [PMID 22939629]; UBC (BioGRID) [PMID 22939629]; UBE2D1 (BioGRID) [PMID 19690564, 22939629]; UBE2D2 (BioGRID) [PMID 19690564]; UBE2D3 (BioGRID) [PMID 19690564]; UBE2D4 (BioGRID) [PMID 19690564]; UBE2E1 (BioGRID) [PMID 19690564]; UBE2E3 (BioGRID) [PMID 19690564]; UBE2L3 (BioGRID) [PMID 26344197]; UBE2V2 (BioGRID) [PMID 22939629]; UBE2W (BioGRID) [PMID 19690564]; UBE4B (BioGRID) [PMID 22939629].
UFM1 interacts with UBXN1 (BioGRID) [PMID 22939629]; UBXN7 (BioGRID) [PMID 22939629]; UFC1 (BioGRID) [PMID 15071506, 22939629, 26344197, 35271311]; UFL1 (BioGRID) [PMID 33961781]; UPF1 (BioGRID) [PMID 35271311]; USP34 (BioGRID) [PMID 22939629]; USP9X (BioGRID) [PMID 22939629]; VASP (IntAct/BioGRID) [PMID 27173435]; VDAC1 (BioGRID) [PMID 22939629]; YAP1 (BioGRID) [PMID 22939629]; ZFYVE19 (BioGRID) [PMID 22939629]; ZPR1 (BioGRID) [PMID 22939629]; ZRANB1 (BioGRID) [PMID 35944360].